Drugs and their targets in the Therapeutic Target Database (DSigDB)
Organism: Homo sapiens

L-alanine: inhibitor of ABAT; drug s of ABAT
4-Hydroxy-3-nitrobenzaldehyde: inhibitor of ABAT
(4E)-4-AMINOHEX-4-ENOIC ACID: inhibitor of ABAT
4-hydroxybenzaldehyde: inhibitor of ABAT
OXAMIC ACID: inhibitor of ABAT
4-Amino-5-hexynoic acid: inhibitor of ABAT
pyridoxal phosphate: inhibitor of ABAT, F2; drug s of ABAT
vigabatrin: inhibitor of ABAT; drug s of ABAT
3-chloro-1-(4-hydroxyphenyl)propan-1-one: inhibitor of ABAT
Pyruvic acid: inhibitor of ABAT; drug s of ABAT
Sodium valproate: inhibitor of ABAT
DIVALPROEX SODIUM: inhibitor of ABAT; drug s of ABAT
4-Hydroxybenzylamine: inhibitor of ABAT
4-Aminohexanoic acid: inhibitor of ABAT
CHEMBL378577: inhibitor of ABAT, ALDH5A1
vanillin: inhibitor of ABAT, ALDH5A1
Elacridar: inhibitor of ABCB1
Brecanavir: inhibitor of ABCB1
CHEMBL362997: inhibitor of ABCB1
CHEMBL444075: inhibitor of ABCB1, ABCC1
CHEMBL258896: inhibitor of ABCB1, ABCC1
CHEMBL428402: inhibitor of ABCB1, ABCC1
CHEMBL346292: inhibitor of ABCB1, ABCC1
CHEMBL208098: inhibitor of ABCB1, ABL1, ABL2
CHEMBL379687: inhibitor of ABCB1, ABL1, ABL2
Quinidine barbiturate: inhibitor of ABCB11; drug s of ABCB11
cyclosporin A: inhibitor of ABCB11
probucol: inhibitor of ABCB11; drug s of ABCB11
Zosuquidar Trihydrochloride: inhibitor of ABCB4; drug s of ABCB4
MK-571 sodium: inhibitor of ABCC1
sulfinpyrazone: modulator of ABCC1; drug s of ABCC1
benzbromarone: drug s of ABCC1; stimulator of ABCC1
Biricodar: modulator of ABCC1; drug s of ABCC1
VERLUKAST: inhibitor of ABCC2
Glicondamide: inhibitor of ABCC8, KCNJ11
CHEMBL206046: inhibitor of ABL1, ABL2
CHEMBL207240: inhibitor of ABL1, ABL2
Pterostilbene: inhibitor of ABL1, ABL2
CHEMBL206919: inhibitor of ABL1, ABL2
CHEMBL381164: inhibitor of ABL1, ABL2
